Gene set: Pituitary adenoma
Species: Homo sapiens
Database: Enrichr library Jensen DISEASES
Set type: genes associated with a disease
Resource: http://diseases.jensenlab.org/

Genes (31):
AIP, AVP, CHGA, CRH, DRD2, EML2, GH1, GHRH, GNAS, GNRH1, IGF1, INS, MEN1, NR3C1, PAM16, POMC, PRKAR1A, PRL, PRLR, PTTG1, RWDD3, SST, SSTR1, SSTR2, SSTR4,
SSTR5, SYP, TBX19, TP53, TRH, TSHB
